Transcription factor: ZBTB40 (zinc finger and BTB domain containing 40)
Species: Homo sapiens
Database: ChEA3 tissue library, heart
Content: genes co-expressed with the factor in samples of this tissue

Co-expressed genes (300):
THADA, ZNF440, FNTA, SMCR8, INIP, SANBR, AP1G1, TAF8, ST7L, DCAF16, ZNF544, SLC35E3, SGK3, TYW5, ADARB1, ZNF677, MRI1, ZNF585A, PRKD3, HERPUD2, SIPA1L3, CCDC125, NT5DC3, RRP8, TRPV1,
RPS6KA5, BRPF1, FAM111A, SEC14L6, ATP10B, DHODH, GPN2, SLC51A, NAV3, NIBAN3, ANKRD36B, VTI1A, NRDE2, USP19, ZNF83, MANSC1, PROSER3, RP11-484L7.2, USP54, ZNF765, ANKMY1, C12orf76, CEP76, CASP8, NTRK3,
ZNF556, EYS, ASB7, ZNF687, GSG1, ACBD7, ZNF253, GALK2, TNFRSF9, GCNT3, ZNF439, MTBP, RPAP2, PLEKHD1, ZNF419, RP11-386I23.1, SDCCAG8, CATSPERG, SS18L1, TMEM68, AP003068.18, ADH4, RIMKLBP2, SLC16A2, PRDM7,
GALR1, SLC27A5, PSMD12, CFAP74, SLC7A14, ABC7-42404400C24.1, TRIQK, PPP6C, ZFP64, ACAP2, COQ7, MPZL3, CLCN2, POLN, ZNF100, DYNC2LI1, DCDC1, CEP41, ACTG1P9, NME6, NAAA, POC1B, AK7, TENM1, C1orf216,
SGO2, SDR42E1, TSPAN19, KB-1980E6.2, ELAPOR1, FAM161A, MS4A4E, RP3-499B10.3, AMDHD1, IFT20, LRTOMT, SPATA21, CLLU1, GSDMA, RP11-402K9.1, RP11-820K3.3, PCDHA9, ACER3, APOBEC3G, CC2D1A, SLC26A8, EMC4, ARSK, LAX1, MDS2,
HMGB1P8, FBXO24, AP1S3, MROH8, ANKRD36BP2, PSTPIP1, TRIM66, RP11-526A4.1, TAOK2, BMP8B, CCL28, ABCC2, CIROZ, PRELID3A, SLC9A4, P2RX3, ETF1P2, CFAP46, MAGIX, MAP3K15, KCNAB3, RP11-270M14.1, RNASE10, RNF212, KLK10,
DISP1, AC083899.1, FAM9B, MZB1, NEK2, USP33, EVPL, USPL1, SCML4, SPATA31C1, RP11-52B19.10, OTOA, RPS11P6, SULT1C4, SLC38A11, PNPLA1, CNBD2, RP13-130D24.1, RP11-586D19.1, RAET1E, ZNF724, CXCL16, RPL21P135, AC008686.1, STAR,
ZNF320, KLF2P4, TDRD12, UPP2, KCNV2, IKBKE, TTPA, FAM90A24, MUC20P1, CACNA1B, DEF6, DSTYK, C4orf36, RP11-1016B18.1, INPP5F, B3GALT1, FRMPD1, TP53AIP1, PLD6, KRT18P59, TEX101, RAET1K, PDILT, TAF1, ARHGAP42P4,
CD101, RP11-331G2.6, RGS8, CPB2, SLC6A11, OTOG, GNG3, TSSK1A, FRMPD2B, GFRAL, KCNC2, USP9YP3, PSG6, SHC1P2, NFKBIB, TGFA, PATE1, GAPDHP20, CKAP2P1, SLC25A38P1, RP11-98P2.1, PPP1R26P2, PSD4, UBASH3A, KRT8P11,
AGGF1P3, REXO1L1P, ZNF33CP, AC007551.2, RP11-334E6.2, RP11-160H12.3, RP11-294C11.8, GADL1, KRT76, DDX6P2, KRTAP5-5, RP11-28O3.1, RP11-15H7.2, PKMP5, AC009518.2, OR7D1P, DUX4L19, SIGLEC21P, RP11-72M10.8, OR14C36, OPN1MW, OR11H6, IL1R2, TNRC18P3, FCGR3B,
RPSAP5, RPSAP69, CD70, UGT1A10, ZNF486, CTD-3105H18.18, CHIAP2, ZCWPW2, IL7R, GCM1, SWSAP1, HSP90AA2P, DUSP19, ZFR2, GIMAP2, KCNJ10, FUT3, ZNF566, CRYBB2P1, C16orf95, CEP135, TRPV4, CILK1, TMEM191C, TREM1,
RP11-212P7.1, SPC25, PLEKHH2, ZSWIM1, GTF2H2, ATF6B, TULP2, KRT15, SLC23A2, ABCA8, NEIL3, ZNF114, EEF1A1P4, CAMK1G, MMP8, RP11-80H18.3, TTC19, ARHGAP8, STAP2, SPINK9, CDH15, GOLGA2P5, RP11-347C12.3, THEM4, DDX25
